Compound: FLUMAZENIL
Species: Homo sapiens
Database: Probes & Drugs

Targets (27):
- GABRA5 (gamma-aminobutyric acid type A receptor subunit alpha5): positive allosteric modulator, allosteric antagonist; biochemical pActivity 9.05; drug target
- GABRA3 (gamma-aminobutyric acid type A receptor subunit alpha3): allosteric modulator; biochemical pActivity 8.98
- GABRG2 (gamma-aminobutyric acid type A receptor subunit gamma2): biochemical pActivity 9.1
- GABRA4 (gamma-aminobutyric acid type A receptor subunit alpha4): positive allosteric modulator, allosteric antagonist; biochemical pActivity 9.05; drug target
- CYP2C19 (cytochrome P450 family 2 subfamily C member 19): biochemical pActivity 5.8
- GABRQ (gamma-aminobutyric acid type A receptor subunit theta): positive allosteric modulator, allosteric antagonist; biochemical pActivity 9.05; drug target
- NFO: biochemical pActivity 5.0
- GABRB1 (gamma-aminobutyric acid type A receptor subunit beta1): positive allosteric modulator, allosteric antagonist; biochemical pActivity 9.05; drug target
- CYP1A2 (cytochrome P450 family 1 subfamily A member 2): biochemical pActivity 4.4
- KMT2A (lysine methyltransferase 2A): biochemical pActivity 4.4
- FFP: biochemical pActivity 4.0
- GABRA2 (gamma-aminobutyric acid type A receptor subunit alpha2): positive allosteric modulator, allosteric antagonist; biochemical pActivity 9.05; drug target
- RORC (RAR related orphan receptor C): biochemical pActivity 7.0
- TSHR (thyroid stimulating hormone receptor): biochemical pActivity 7.5
- GABRB2 (gamma-aminobutyric acid type A receptor subunit beta2): positive allosteric modulator, allosteric antagonist; biochemical pActivity 9.05; drug target
- GABRD (gamma-aminobutyric acid type A receptor subunit delta): positive allosteric modulator, allosteric antagonist; biochemical pActivity 9.05; drug target
- GABRE (gamma-aminobutyric acid type A receptor subunit epsilon): positive allosteric modulator, allosteric antagonist; biochemical pActivity 9.05; drug target
- GABRG3 (gamma-aminobutyric acid type A receptor subunit gamma3): positive allosteric modulator, allosteric antagonist; biochemical pActivity 9.05; drug target
- MEN1 (menin 1): biochemical pActivity 4.4
- GABRB3 (gamma-aminobutyric acid type A receptor subunit beta3): biochemical pActivity 9.1
- GABRP (gamma-aminobutyric acid type A receptor subunit pi): positive allosteric modulator, allosteric antagonist; biochemical pActivity 9.05; drug target
- ALDH1A1 (aldehyde dehydrogenase 1 family member A1): biochemical pActivity 4.45
- GABRA6 (gamma-aminobutyric acid type A receptor subunit alpha6): positive allosteric modulator, allosteric antagonist; biochemical pActivity 9.05; drug target
- GABRA1 (gamma-aminobutyric acid type A receptor subunit alpha1): biochemical pActivity 9.1
- CHRM1 (cholinergic receptor muscarinic 1): biochemical pActivity 5.55
- TSPO (translocator protein): antagonist
- GABRG1 (gamma-aminobutyric acid type A receptor subunit gamma1): positive allosteric modulator, allosteric antagonist; biochemical pActivity 9.05; drug target
